hsa-miR-93-3p
Homo sapiens, Harmonizome dataset MiRTarBase microRNA Targets

Link: http://mirtarbase.mbc.nctu.edu.tw/php/detail.php?mirtid=MIRT038718
Set type: microRNA
Association: target gene-microRNA associations from low-throughput or high-throughput microRNA targeting studies
Measurement: association by data aggregation

Genes (197):
AAGAB, ABR, ACIN1, ACLY, ACSL1, ACTB, ACTN1, ADRM1, ADSL, AGO1, ALS2, ANAPC7, ANKRD27, ARFGAP1, ARFGAP3, ARHGEF33, ATAD5, ATIC, ATP1A1, BAP1, BMPR2, C1orf21, C1QBP, CASP2, CBR1,
CCDC22, CCNY, CDC20, CDC42, CENPF, CIT, CNOT1, CSAG1, CTC1, CTTNBP2NL, CUL2, CYCS, DAZAP1, DENND11, DHFR, DHX30, DHX9, DIDO1, DMTN, DMWD, DNAJC5, DOCK5, EEF1A1, EEF1D, EIF1AD,
EIF2AK1, EIF4A1, EIF4ENIF1, EIF4H, ELP1, ENAH, ENO2, EPHB4, EXOC4, FAM120A, FAM193B, FAM50A, FAM89B, FAR1, FCSK, FDXACB1, FKBP3, FKBP5, FYN, GANAB, GCAT, GLUD1, GOT2, GPR162, H3-3B,
HACL1, HASPIN, HEYL, HMMR, HNRNPUL1, HSP90AB1, HSPA5, HUWE1, HYOU1, IFT140, INPP5D, IRAK1, ITPRIP, JMJD8, KANSL3, KIAA1549L, KIAA1671, KLHDC3, LAMA4, LRBA, LRIG3, LRP3, LRRC34, LRRC41, MAFG,
MAP2K1, MAPRE1, MCM3, MCM7, MON1B, MRPL49, MTSS2, MYCBP, MYPOP, NASP, NCAPD2, NCOA4, NCSTN, NEMP1, NFKBIL1, NPM1, NUCKS1, NUP160, NUP62, OTUB1, OXA1L, PALS1, PAMR1, PARD3, PARP1,
PDS5A, PFDN2, PITRM1, PLEKHG4, POMGNT1, PPP1R12A, PPP1R13B, PRPF8, PRRC2A, PSMD13, PTPN9, PUF60, QTRT2, RAB13, RAB34, RABGAP1, RBM15B, RGPD5, RPL5, RRP12, RUNDC3B, SAMD4B, SC5D, SCAP, SCN1A,
SCRIB, SEL1L3, SERBP1, SF3B2, SIN3A, SLC25A23, SLC35A4, SMC1A, SPTAN1, SREBF1, STAT5B, SUCLA2, SUFU, SUPT5H, SURF4, TAGLN2, TARDBP, TCOF1, TESK2, TEX261, THUMPD3, TIAM1, TLK2, TMEM42, TOMM20,
TPD52L2, TPRG1L, TRIM28, TRIO, TSLIG3A, TULP3, TUT1, UBA2, UBAP2L, UBE2Q1, UBE2R2, UNC45A, USF1, UTP14C, VARS1, WASH3P, WDR77, WNK1, ZC3H18, ZNF44, ZNF703, ZNFX1
